Relations of Homo sapiens MYL2 in MSigDB transcription factor motif sets, through Pathway Commons

MYL2 has its expression controlled by CDC5L; HNF1A; MEF2A; NF1; PAX4; PBX1.